Organism: Mus musculus
Source: Rat Genome Database disease ontology annotations
Evidence codes: IMP mutant phenotype; ISO sequence orthology

Genes annotated directly (5):
- Cd274 (CD274 antigen): treatment, IMP PMID:30315719
- H2-Ab1 (histocompatibility 2, class II antigen A, beta 1): disease progression, ISO PMID:9756400
- H2-Eb1 (histocompatibility 2, class II antigen E beta): ISO PMID:9756400
- Timd4 (T cell immunoglobulin and mucin domain containing 4): ISO PMID:40606633
- Tlr2 (toll-like receptor 2): ISO PMID:30141853

Disease: alveolar echinococcosis
An echinococcosis that is caused by the larvae of Echinococcus multilocularis affecting the liver as a slow growing, destructive tumor, with abdominal pain, biliary obstruction, and occasionally metastatic lesions into the lungs and brain.
Identifier: DOID:12148
Synonyms: alveolococcosis; multilocular hydatid; small fox tapeworm
Parent terms: is a echinococcosis; is a liver disease; is a lung disease; is a Hepatic Echinococcosis; is a brain disease
